Gene list: hsa-miR-150
Species: Homo sapiens
Database: Harmonizome dataset TargetScan Predicted Conserved microRNA Targets
Link: http://www.targetscan.org/cgi-bin/targetscan/vert_70/targetscan.cgi?mirg=hsa-miR-150
Set type: microRNA
Association: target gene-microRNA associations predicted using conserved miRNA seed sequences
Measurement: association by computational motif search

Genes (282):
ATP6V1H, GABRA4, OSBPL9, WTAP, ZEB1, STOX1, ELOVL3, LTBP2, ADAM19, EPB41L5, ZBTB4, RORB, TADA1, GLE1, FOXD3, CAST, USP13, ENSA, PLP2, CPD, RBM48, GGNBP2, NKX2-4, SORCS3, PDE7A,
SP5, TP53, MYB, GABRG2, VSIG10, GCM2, PIK3AP1, CALCR, DNAJB7, CACNA1G, TAF5L, CBL, ADIPOR2, UST, EP300, MBTD1, GRIPAP1, MRPL27, FTO, TBC1D14, IRF2BP2, JPH2, EBF3, CDKN1B, STX5,
EGR2, SHISA4, RIIAD1, ZMAT2, MDGA1, POLD3, MAPK13, EPHB2, SCP2, NECTIN2, ZNF229, PAPPA, MMP14, ELOVL1, NR1D2, KCNIP1, CMTM6, FOXP1, TSPYL5, GDI1, HILPDA, APC, GLIS3, LRP11, PTBP2,
FMN1, MBD6, KCTD9, GLG1, TLR5, PDCD4, INKA2, SV2B, BORA, BCLAF3, TRIM66, PKHD1, GAB1, SGMS1, BASP1, CNPPD1, HMGA2, POM121C, EIF4E, MUC21, NDC1, TRMT1L, CERS3, CDAN1, PISD,
SH3BP5L, POM121, ITGB3, ZCCHC17, UBFD1, MTCH2, SLFN11, CHD2, SZRD1, ETF1, PALD1, GHSR, EIF4B, SLFN13, PTGIS, GRHL2, FBXW11, HOXC9, TBC1D20, EPG5, FADS1, ZNF189, ZNF148, MGST2, CYTH1,
APPL2, ZNRF1, CAMK2G, NTRK2, PAN2, CALU, DYRK1A, NEFM, AEBP2, GID4, PDIA6, CNST, PRDM16, INPP5A, TSPOAP1, PLPP7, TOM1, ATP8A2, BSN, CNGB1, PRKAR1A, UNC5D, LMO4, FOXO4, BET1,
PAFAH1B2, PRICKLE2, QSOX1, DUSP3, UBE2R2, ERP44, RASGEF1A, ITSN1, EXO5, GRB7, SRGAP3, PFN2, SPARC, PRKCA, GTF3C2, PPFIA3, CSF3, TBC1D22B, ARIH2, BBC3, NLGN3, EDA, TAT, PRPS1, NFIC,
ACSL4, GSK3B, CD44, PIM1, MAP3K12, MMP16, COL4A4, PRRT2, RORA, RETREG3, BMERB1, KCNN3, STIM1, CEP85, CCL5, UPF1, WDR5B, IRAK2, MAP2K4, STMN4, ARK2C, MAP1B, NXPH3, TENT4B, NSUN4,
BTRC, ATAT1, C22orf46P, SMARCD1, ELK1, SLC2A4, NEGR1, ANKRD52, CYB561D1, PLP1, VPS53, UBTF, CYRIA, EFNB1, ANGEL1, KANSL3, ACVR1B, CC2D1B, ZFP91, GIGYF2, TPM3, PTP4A1, TEAD1, CTIF, TM9SF3,
CELF3, SP1, TET3, RAP1GAP2, PECAM1, ALAD, PAG1, RC3H1, KLHL3, TP53INP1, SLC2A1, TMCC1, DSEL, CAPN6, AKT3, TAPT1, TRPS1, NFASC, ENTPD1, MIDEAS, ONECUT2, CYTH3, PHKG2, GOSR1, HNRNPU,
FAM117B, MIB1, SCN3B, SRCIN1, LRRC58, RIMKLA, KLHDC7A, ADARB1, RAD23B, MYADM, U2SURP, NOTCH3, NDOR1, PARVA, RIMBP2, IPO9, SHANK3, GPAM, PTPRB, IGF2BP1, NCS1, RAB11A, TENM4, SOCS7, REPS2,
CDK5R1, FZD4, CALN1, DCX, KIAA0930, SMU1, ITPRIPL2
